# ASCL5 (achaete-scute family bHLH transcription factor 5)

Organism: Homo sapiens
Source: ChEA3 tissue library, cervix
Content: genes co-expressed with the factor in samples of this tissue

Co-expressed genes (300):
ACOT8, RTEL1P1, SARM1, HNRNPA3P11, MMP24, GGT1, MED22, PVR, PDCD11, GTF3C1, PHF12, POM121L14P, OSBPL5, OR7E100P, KCNK5, GEMIN4, ELAC2, ABT1P1, ACTG1P14, RP11-823P9.3, RP11-483M24.2, ZFP41, GRHPR, TUBG1P, PLIN4,
RIMS4, SEC13P1, POLR1A, SLC46A1, CAMKK1, TYRO3, CARD10, DRG2, IVD, KIF22, ZNF740, RAP1GAP2, PPRC1, P4HTM, KAZALD1, PXDN, SLC41A3, RP1-319M7.2, ZZEF1, ZNF335, HSPA8P15, PATZ1, MCAM, PPP1R3F, ANGEL1,
PHYHIP, CHST3, LRSAM1, DPF2, MTOR, VN2R10P, EIF2B4, ACACA, C3orf22, SPTAN1, RPL18P13, CNNM1, KSR1, PITX3, POLR3A, NLE1, HERC2, RHOBTB2, ZNF324, PRDM11, GPD1, DAGLA, ZNF74, POLG, HCN4,
SEC16A, SPTBN2, COL9A3, RP11-252I14.1, ITFG2, USP20, THPO, GPR20, PITPNM2, LRRC41, DGCR6, TUBG2, LMTK2, AC009014.3, RP11-139E19.2, ZNF324B, IGF2R, QSOX2, HUWE1, PPP1R26, SPTBN1, MCM5, CC2D1B, ZNF446, MYO19,
CCDC127, HROB, SYBU, PRPF8, COL27A1, SMG9, CABIN1, AC007279.2, RPTOR, GCN1, TUBB4BP2, SLC25A3P2, KIAA1671, UBR4, DDX31, RP11-175B9.2, ME3, ZFYVE27, MACROH2A1, TRIO, COG1, FAM86DP, STIM1, ZFAT, SGSM2,
GOSR2, CACNB1, HEG1, FANCC, POLR3H, CDAN1, C11orf16, ZNF142, EMC1, PRMT1P1, RTL10, RBM19, TOP3A, TBX1, MID1IP1, ZXDC, ARHGAP39, PLA2G3, C15orf62, TPPP, PFAS, AC009133.22, KCTD13, RRP12, TRIM7,
DIDO1, DNAJC17, GNB1L, ABCA3, AL356585.1, AL356585.2, USP54, MPP3, VPS18, CARS1, RP11-239C9.1, ITM2BP1, SERPINH1, ZNF16, CRIM1, SPATA12, KNOP1, SDHAP3, GUSBP1, ARHGEF17, SLC12A4, NKD2, CRTC3, SLC12A7, POLL,
MICAL3, LRRC14B, DPH7, NCR3LG1, CAMTA2, SHMT1, RP11-571M6.15, NT5CP2, ADGRD1, AHCYP2, STEAP3, IMPDH1P10, EGFLAM, TRRAP, VCL, NECAB3, PICK1, LAMC3, HERC1, LTO1, RP11-506H20.2, MDN1, NTN1, ROR2, DYNC1H1,
LRRC37A4P, ARHGEF4, HSD17B1, DNAJB12, JPH2, MEGF11, APOBEC2, GCDH, SOX10, PRR5L, IMPDH1P4, SCARB1, MYBBP1A, CELSR1, VTI1BP4, TACC2, CHRD, RP11-214J9.1, LINGO4, ZNF7, CEP85, DZIP1L, TMEM44, MVK, LMO1,
KIF7, GBA2, MLYCD, MZT2A, AL589743.1, RP11-472I20.6, TRIM27, CEBPA, RPSAP13, SULT4A1, SNRNP200, SLC43A2, WDR45, RPS2P39, RP11-1H8.4, DDX56, RP11-241M13.2, HECTD4, UBE2V2P3, IGSF3, COBL, RP11-700F16.2, POLRMT, KMT2D, RP3-477O4.5,
TENT4A, ANKFY1, NUP98, SRD5A1, CICP5, CISH, SHPK, MTHFD1L, XBP1P1, ESYT1, GNL3L, ZNF526, ABCB9, EP300, RP11-157L3.9, NUP214, ANGPTL7, RP11-204K16.1, IGF1R, MOV10, XTBD1P1, INHBE, RP11-115A14.1, SLC45A4, DLG5,
GSTZ1, TYRO3P, RP11-666O2.5, BSN, RP11-75A9.3, ZBED1, DDTP1, MPC1L, LOXL3, RP11-17E4.1, MTHFSD, NAV2, MPST, BMP1, TMPRSS9, SYNPO, ASXL1, PLXND1, LINC00680, LEMD2, COQ4, ASS1P4, SRIP3, ZRSR2P1, TPST2P1
